# neuronal ceroid lipofuscinosis 11

Organism: Xenopus laevis
Source: Alliance of Genome Resources disease annotations
Evidence codes: IEA electronic annotation

A neuronal ceroid lipofuscinosis that is characterized by autosomal recessive inheritance with rapidly progressive visual loss due to retinal dystrophy, seizures, cerebellar ataxia, and cerebellar atrophy and has material basis in homozygous mutation in the GRN gene on chromosome 17q.

Associated genes (1):
- grn.L (granulin L homeolog): implicated via orthology, IEA based on GRN (Hsa)

Identifier: DOID:0110732
Synonyms: CLN11
Parent terms: is a autosomal recessive disease; is a neuronal ceroid lipofuscinosis
